Phenotype: abnormally decreased number of retinal progenitor cell
Species: Xenopus laevis
Database: Xenbase phenotype annotations
Description: The presence of a reduced number of retinal progenitor cell.
Identifier: XPO:0131200
Synonyms: Reduced number of retinal progenitor cell

Genes whose perturbation gives this phenotype (2):
- spry2.L (sprouty RTK signaling antagonist 2 L homeolog): morpholino injection PMID:32792568; mRNA injection PMID:32792568
- spry2.S (sprouty RTK signaling antagonist 2 S homeolog): morpholino injection PMID:32792568
